Organism: Homo sapiens
Source: GenCC gene-disease validity submissions

Genes (53):
- AARS1 (alanyl-tRNA synthetase 1): definitive (autosomal recessive, Illumina) PMID:25817015 PMID:28493438; supportive (autosomal dominant, Orphanet) PMID:25817015
- ACTL6B (actin like 6B): supportive (autosomal dominant, Orphanet) PMID:31031012
- AP3B2 (adaptor related protein complex 3 subunit beta 2): supportive (autosomal dominant, Orphanet) PMID:27889060
- ATP1A2 (ATPase Na+/K+ transporting subunit alpha 2): supportive (autosomal dominant, Orphanet) PMID:33880529
- ATP1A3 (ATPase Na+/K+ transporting subunit alpha 3): supportive (autosomal dominant, Orphanet) PMID:33880529
- ATP6V1A (ATPase H+ transporting V1 subunit A): supportive (autosomal dominant, Orphanet) PMID:29668857
- CACNA1A (calcium voltage-gated channel subunit alpha1 A): definitive (autosomal dominant, Illumina) PMID:25613900 PMID:25735478; supportive (autosomal dominant, Orphanet) PMID:27476654
- CACNA1B (calcium voltage-gated channel subunit alpha1 B): supportive (autosomal dominant, Orphanet) PMID:30982612
- CACNA2D1 (calcium voltage-gated channel auxiliary subunit alpha2delta 1): supportive (autosomal dominant, Orphanet) PMID:35293990
- CDK19 (cyclin dependent kinase 19): supportive (autosomal dominant, Orphanet) PMID:32330417
- CELF2 (CUGBP Elav-like family member 2): supportive (autosomal dominant, Orphanet) PMID:33131106
- CLTC (clathrin heavy chain): supportive (autosomal dominant, Orphanet) PMID:29100083
- CNKSR2 (connector enhancer of kinase suppressor of Ras 2): supportive (autosomal dominant, Orphanet) PMID:25223753
- CYFIP2 (cytoplasmic FMR1 interacting protein 2): supportive (autosomal dominant, Orphanet) PMID:29534297
- DALRD3 (DALR anticodon binding domain containing 3): supportive (autosomal dominant, Orphanet) PMID:32427860
- DEPDC5 (DEP domain containing 5, GATOR1 subcomplex subunit): supportive (autosomal dominant, Orphanet) PMID:36067010
- DHDDS (dehydrodolichyl diphosphate synthase subunit): supportive (autosomal dominant, Orphanet) PMID:29100083
- DNM1 (dynamin 1): supportive (autosomal dominant, Orphanet) PMID:25262651 PMID:25533962
- EEF1A2 (eukaryotic translation elongation factor 1 alpha 2): supportive (autosomal dominant, Orphanet) PMID:23647072
- FBXO28 (F-box protein 28): supportive (autosomal dominant, Orphanet) PMID:33280099
- FGF12 (fibroblast growth factor 12): supportive (autosomal dominant, Orphanet) PMID:27164707
- FOXG1 (forkhead box G1): supportive (autosomal dominant, Orphanet) PMID:31454984
- FZR1 (fizzy and cell division cycle 20 related 1): supportive (autosomal dominant, Orphanet) PMID:34788397
- GABBR2 (gamma-aminobutyric acid type B receptor subunit 2): supportive (autosomal dominant, Orphanet) PMID:25262651
- GABRA2 (gamma-aminobutyric acid type A receptor subunit alpha2): supportive (autosomal dominant, Orphanet) PMID:31032849
- GABRA5 (gamma-aminobutyric acid type A receptor subunit alpha5): supportive (autosomal dominant, Orphanet) PMID:31056671
- GABRB2 (gamma-aminobutyric acid type A receptor subunit beta2): supportive (autosomal dominant, Orphanet) PMID:29100083
- GABRG2 (gamma-aminobutyric acid type A receptor subunit gamma2): supportive (autosomal dominant, Orphanet) PMID:27864268
- GRIN2D (glutamate ionotropic receptor NMDA type subunit 2D): supportive (autosomal dominant, Orphanet) PMID:27616483
- HCN1 (hyperpolarization activated cyclic nucleotide gated potassium channel 1): supportive (autosomal dominant, Orphanet) PMID:24747641 PMID:25678871
- KCNA2 (potassium voltage-gated channel subfamily A member 2): supportive (autosomal dominant, Orphanet) PMID:25751627
- KCNB1 (potassium voltage-gated channel subfamily B member 1): supportive (autosomal dominant, Orphanet) PMID:25164438
- KCNC2 (potassium voltage-gated channel subfamily C member 2): supportive (autosomal dominant, Orphanet) PMID:35314505
- KCNH5 (potassium voltage-gated channel subfamily H member 5): supportive (autosomal dominant, Orphanet) PMID:36307226
- MDGA2 (MAM domain containing glycosylphosphatidylinositol anchor 2): supportive (autosomal dominant, Orphanet) PMID:41570816
- NECAP1 (NECAP endocytosis associated 1): supportive (autosomal dominant, Orphanet) PMID:24399846
- NTRK2 (neurotrophic receptor tyrosine kinase 2): supportive (autosomal dominant, Orphanet) PMID:29100083
- NUS1 (NUS1 dehydrodolichyl diphosphate synthase subunit): supportive (autosomal dominant, Orphanet) PMID:29100083
- PACS2 (phosphofurin acidic cluster sorting protein 2): supportive (autosomal dominant, Orphanet) PMID:29656858
- PARS2 (prolyl-tRNA synthetase 2, mitochondrial): supportive (autosomal dominant, Orphanet) PMID:29915213
- PPP3CA (protein phosphatase 3 catalytic subunit alpha): supportive (autosomal dominant, Orphanet) PMID:28942967
- SCN1A (sodium voltage-gated channel alpha subunit 1): supportive (autosomal dominant, Orphanet) PMID:24776920
- SCN3A (sodium voltage-gated channel alpha subunit 3): supportive (autosomal dominant, Orphanet) PMID:29466837
- SCN8A (sodium voltage-gated channel alpha subunit 8): supportive (autosomal dominant, Orphanet) PMID:22365152 PMID:23708187
- SLC13A5 (solute carrier family 13 member 5): supportive (autosomal dominant, Orphanet) PMID:24995870
- SLC1A2 (solute carrier family 1 member 2): supportive (autosomal dominant, Orphanet) PMID:27476654 PMID:28777935
- SLC38A3 (solute carrier family 38 member 3): supportive (autosomal dominant, Orphanet) PMID:34605855
- SYNJ1 (synaptojanin 1): supportive (autosomal dominant, Orphanet) PMID:27435091
- SZT2 (SZT2 subunit of KICSTOR complex): supportive (autosomal dominant, Orphanet) PMID:23932106
- TRAK1 (trafficking kinesin protein 1): supportive (autosomal dominant, Orphanet) PMID:28364549
- UBA5 (ubiquitin like modifier activating enzyme 5): supportive (autosomal dominant, Orphanet) PMID:27545674 PMID:27545681
- UFSP2 (UFM1 specific peptidase 2): supportive (autosomal dominant, Orphanet) PMID:33473208
- YWHAG (tyrosine 3-monooxygenase/tryptophan 5-monooxygenase activation protein gamma): supportive (autosomal dominant, Orphanet) PMID:28777935; strong (autosomal dominant, G2P) PMID:28777935

Disease: undetermined early-onset epileptic encephalopathy
Identifier: MONDO:0018614
